WAY-387989
Homo sapiens, Probes & Drugs

Targets (4):
- NPC1 (NPC intracellular cholesterol transporter 1): biochemical pActivity 5.45
- PKM (pyruvate kinase M1/2): biochemical pActivity 4.4
- RAB9A (RAB9A, member RAS oncogene family): biochemical pActivity 5.2
- RORC (RAR related orphan receptor C): biochemical pActivity 5.55
